acetolactate synthase activity
Canis lupus familiaris, Gene Ontology annotations

Catalysis of the reaction: H+ + 2 pyruvate = (2S)-2-acetolactate + CO2. Can also convert 2-oxobutanoate and pyruvate to (S)-2-ethyl-2-hydroxy-3-oxobutanoate.

Identifier: GO:0003984
Parent terms: is a transketolase or transaldolase activity
Aspect: molecular function
Evidence codes: IEA electronic annotation

Genes annotated directly (1):
- HACL2 (2-hydroxyacyl-CoA lyase 2): enables, IEA
